Organism: Homo sapiens
Source: ChEA3 tissue library, heart
Content: genes co-expressed with the factor in samples of this tissue

Co-expressed genes (300):
CCDC138, ZGRF1, ZNF678, MIS18BP1, ZNF43, DNA2, ZNF92, BRIP1, SUV39H2, HELLS, NUP155, ZNF107, RP11-255H23.2, NDC1, SMARCAD1, ZNF138, MTF2, TRIM36, KIF20B, RBM12, FLVCR1, TOPBP1, MSH6, FAM169A, ZNF124,
SCML2, FANCD2, RFX3, ARID2, ZNF730, CTD-2561J22.2, N4BP2, CHEK1, REST, PLK4, ZNF850, TTK, ESCO2, FBXO5, CDC7, NUP205, NUP50, ZNF732, MSH2, RNF138, ZNF85, TMPO, ZIK1, ZNF660, RAD54B,
H1-3, WDR76, MCM8, CENPK, MEX3C, ZNF195, ZNF551, CENPE, BNIP3P17, HAUS6, KIF18A, MPHOSPH9, ZNF737, DTL, MCM10, C4orf46, GMPS, GSTCD, FANCI, KLHL23, KIF15, MASTL, FANCB, ZNF254, ASPM,
RFC3, ITGB3BP, FIRRM, CPSF6, XRCC5, ZSCAN12, DBF4, FZD3, PPAT, WNK3, ZNF644, ZNF714, NUDT21, SMC3, NCAPG, PALS2, ANAPC1, ITPRIPL1, KIF14, USP51, QSER1, CEP162, NUP160, ZMYM1, ZNF214,
LRP6, SOX11, TFAM, BAG4, CIP2A, STIL, ZNF708, ZNF207, TOP2A, GINS1, ZNF627, FUBP1, DDIAS, HNRNPR, CPAP, ETNK1, LIN54, ZNF286A, TET1, RBBP8, TMSB15A, TAF1B, CLCN5, LGR4, XRCC2,
USP1, ADGRV1, DEPDC1B, ECT2, E2F5, ZNF443, ARHGAP11A, CENPU, ARL5B, RBL1, ESCO1, CSE1L, BORA, GXYLT1, FAT3, ZNF93, RTKN2, ARHGAP19, RFC5, CCDC77, U2SURP, POLD3, ZBTB34, RAD51AP1, EZH2,
STRBP, NUF2, MBTD1, PELI2, DLGAP5, NPM1, ZRANB3, ACVR2B, MIB1, DDX52, UTP20, CDC25C, SKIL, ICE2, ABHD17B, PARD6B, PRKDC, SINHCAF, STOX1, DEK, EIF4B, PAQR8, LIFR, PTBP2, SLX4IP,
PRR14L, CENPC, NUP153, PDS5B, RFWD3, WDR35, TIA1, CCNJ, BRCA2, WDHD1, ZNF695, GEN1, APAF1, CNTNAP2, LRIG3, MND1, CCDC14, ZNF792, MAPK8, MSANTD3-TMEFF1, MAGI3, DDX18, KIAA1586, MRPL42, NEMP1,
CDCA7, SET, KIF24, CCDC15, TIGD4, POU2F1, FANCL, AUNIP, PYGO1, EXO1, C5, CDK1, MSL2, PRIM1, CCNA2, ZNF180, MIER3, ZNF121, POLE, SFPQ, SRSF7, SKA1, CENPH, KIF23, H2BC9,
CECR2, FAM234B, CKAP5, CCNT2, CDC6, FAM111B, CDK6, SMAD2, PURG, ZNF451, GRIN2B, VMA21, INTS2, SELENOI, RP11-382A20.3, E2F2, TCF20, SACK1B, ZNF334, GPATCH2, RALGPS2, SALL4, ZSCAN29, ZNF521, H3C12,
SMAD5, HAUS1, BUB1B, AASDH, PLCH1, RP11-313J2.1, MEIS1, ZNF614, KIF4A, MAGOHB, THOC1, KDM6A, KIT, CENPI, AGO1, MIS12, RBM26, NET1, BLM, NETO2, SLC5A3, ZNF625, CDC25A, ZFP62, DSC2,
JMJD1C, ZBTB10, PANK3, IREB2, SERINC5, SKA3, PRPF40A, TRIM59, GPBP1, SLC16A9, ZFP82, ADGRL2, CENPF, RLF, TXNDC16, CBX5, FIGNL1, SLF1, ZNF836, DCC, KIAA1958, CKAP2L, TPR, ZNF184, UMPS

Transcription factor: ZNF681 (zinc finger protein 681)
